Cell type: innate lymphoid cell, uterus
Species: Homo sapiens
Database: Human Reference Atlas ASCT+B tables
Located in: statum functionalis
Organ: uterus
References: https://doi.org/10.1101/2021.01.02.425073

Gene markers (6):
- SPINK2 (serine peptidase inhibitor Kazal type 2)
- CD69 (CD69 molecule)
- KIT (KIT proto-oncogene, receptor tyrosine kinase)
- IL7R (interleukin 7 receptor)
- CCL5 (C-C motif chemokine ligand 5)
- CXCR4 (C-X-C motif chemokine receptor 4)
